Organism: Homo sapiens
Source: miEAA, GO Annotations indirect mature

microRNAs (47):
- hsa-miR-503-5p
- hsa-miR-7162-5p
- hsa-miR-520b-3p
- hsa-miR-5699-3p
- hsa-miR-192-3p
- hsa-miR-15a-5p
- hsa-miR-302c-3p
- hsa-miR-216b-5p
- hsa-miR-607
- hsa-miR-511-5p
- hsa-miR-302e
- hsa-miR-2115-5p
- hsa-miR-502-5p
- hsa-miR-3977
- hsa-miR-4705
- hsa-miR-6817-5p
- hsa-miR-302d-3p
- hsa-miR-302b-3p
- hsa-miR-520e-3p
- hsa-miR-520c-3p
- hsa-miR-6748-3p
- hsa-miR-4727-5p
- hsa-miR-335-5p
- hsa-miR-520a-3p
- hsa-miR-373-3p
- hsa-miR-372-3p
- hsa-miR-155-5p
- hsa-miR-1305
- hsa-miR-3156-5p
- hsa-miR-302a-3p
- hsa-miR-4762-5p
- hsa-miR-6830-3p
- hsa-miR-7705
- hsa-miR-4769-3p
- hsa-miR-1915-5p
- hsa-miR-335-3p
- hsa-miR-4421
- hsa-miR-520d-3p
- hsa-miR-6841-3p
- hsa-miR-6826-5p
- hsa-miR-3671
- hsa-miR-516a-3p
- hsa-miR-7152-5p
- hsa-miR-1283
- hsa-miR-20a-5p
- hsa-miR-516b-3p
- hsa-miR-186-3p

microRNA set: type 2 fibroblast growth factor receptor binding (GO:0005111)
